Organism: Homo sapiens
Source: Harmonizome dataset GO Biological Process Annotations
Set type: biological process
Association: gene-biological process associations from curated gene annotations
Measurement: association by literature curation

Genes (34):
BAG6 CPEB1 DMC1 FANCD2 HORMAD1 HORMAD2 MAEL MEI4 MEIOB MLH1 MLH3 MRE11 NDC1 P3H4 RAD51C SGO2 SMC2 SMC4 SPATA22 SPO11 STAG3 STRA8 SYCE1 SYCE1L SYCE2
SYCE3 SYCP1 SYCP2 SYDE1 TERB1 TEX11 TEX12 TEX15 TRIP13

Set: chromosome organization involved in meiosis
A process of chromosome organization that is involved in meiosis. (Gene Ontology, GO_0070192)
Link: http://amigo.geneontology.org/amigo/term/GO:0070192
